Phenotype: impaired eosinophil recruitment
Species: Mus musculus
Database: Mouse Genome Informatics, Mammalian Phenotype annotations of single-gene genotypes
Description: reduced diffusion or accumulation of eosinophils in tissues or cells in response to a wide variety of substances released at the sites of inflammatory reactions
Identifier: MP:0008723
Synonyms: decreased eosinophil recruitment
Parent terms: is a abnormal eosinophil physiology

Genes whose perturbation gives this phenotype (19):
- Ccl11 (C-C motif chemokine ligand 11): Ccl11<tm1Mer>/Ccl11<tm1Mer> PMID:9034156
- Ccr3 (C-C motif chemokine receptor 3): Ccr3<tm1Cge>/Ccr3<tm1Cge> PMID:11830666
- Ccr6 (C-C motif chemokine receptor 6): Ccr6<tm1Lira>/Ccr6<tm1Lira> PMID:11514610
- Chi3l1 (chitinase 3 like 1): Chi3l1<tm1Eli>/Chi3l1<tm1Eli> PMID:19414556
- Fcer2a (Fc receptor, IgE, low affinity II, alpha polypeptide): Fcer2a<tm1Max>/Fcer2a<tm1Max> PMID:10508270
- Hpse (heparanase): Hpse<tm1.2Mdh>/Hpse<tm1.2Mdh> PMID:24532362
- Igh-7 (immunoglobulin heavy chain 7 (heavy chain of IgE)): Igh-7<tm1Led>/Igh-7<tm1Led> PMID:18354212
- Il13 (interleukin 13): Il13<tm2Anjm>/Il13<tm2Anjm> PMID:11950906
- Il21r (interleukin 21 receptor): Il21r<tm1Kopf>/Il21r<tm1Kopf> PMID:17077330
- Il4 (interleukin 4): Il4<tm1.1Wep>/Il4<tm1.1Wep> PMID:18719110; Il4<tm2.1Kubo>/Il4<tm2.1Kubo> PMID:21131966
- Kdm6b (KDM1 lysine (K)-specific demethylase 6B): Kdm6b<tm1Aki>/Kdm6b<tm1Aki> PMID:20729857
- Ltb4r1 (leukotriene B4 receptor 1): Ltb4r1<tm1Adl>/Ltb4r1<tm1Adl> PMID:10934232
- Ms4a4a (membrane-spanning 4-domains, subfamily A, member 4A): Ms4a4a<em1Wwz>/Ms4a4a<em1Wwz> PMID:32589266
- Ptgdr2 (prostaglandin D2 receptor 2): Ptgdr2<tm1Tasa>/Ptgdr2<tm1Tasa> PMID:18097056
- Retnla (resistin like alpha): Retnla<tm1Mer>/Retnla<tm1Mer> PMID:19201890
- Selp (selectin, platelet): Selp<tm1Hyn>/Selp<tm1Hyn> PMID:10500197
- Stat6 (signal transducer and activator of transcription 6): Stat6<tm1Gru>/Stat6<tm1Gru> PMID:9500796
- Tpsb2 (tryptase beta 2): Tpsb2<tm1.1Mfg>/Tpsb2<tm1.1Mfg> PMID:18354212
- Traf3ip2 (TRAF3 interacting protein 2): Traf3ip2<tm1Sbn>/Traf3ip2<tm1Sbn> PMID:19155511
